Organism: Homo sapiens
Source: Enrichr library CellMarker Augmented 2021
Set type: marker genes of a cell type
Resource: http://biocc.hrbmu.edu.cn/CellMarker/

Genes (26):
ACTN1, BMP4, CRIPTO, DES, FABP3, GATA4, GATA6, GJA1, GJA4, GJA5, HCN4, KCNJ2, LRG1, MEF2C, MYH6, MYH7, NKX2-5, NPPA, SGCA, SGCB, SGCE, SIRPA, TBX5, TNNI3, TNNT2,
TNNT3

Set: Cardiomyocyte:Heart
